# positive regulation of receptor recycling

Organism: Gallus gallus
Source: Gene Ontology annotations
Aspect: biological process
Evidence codes: IEA electronic annotation; ISS sequence or structural similarity

Any process that activates or increases the frequency, rate or extent of receptor recycling.

Genes annotated directly (1):
- BVES (blood vessel epicardial substance): involved in, IEA; ISS

Genes annotated directly: involved in, IEA (7):
ECE1, INPP5F, NSF, PSEN1, RAB7L1, RAMP3, SCRIB

Identifier: GO:0001921
Synonyms: up regulation of receptor recycling; up-regulation of receptor recycling; upregulation of receptor recycling
Parent terms: is a regulation of receptor recycling; is a positive regulation of macromolecule metabolic process; is a positive regulation of signaling
Regulates: positively regulates receptor recycling
